Organism: Homo sapiens
Source: Harmonizome dataset COMPARTMENTS Text-mining Protein Localization Evidence Scores
Set type: cellular component
Association: protein-cellular component associations from automated text-mining of biomedical literature
Measurement: association by text-mining

Genes (10):
- FIP1L1 (factor interacting with PAPOLA and CPSF1)
- IL5 (interleukin 5)
- LARS1 (leucyl-tRNA synthetase 1)
- JAK2 (Janus kinase 2)
- PDGFRA (platelet derived growth factor receptor alpha)
- IL3 (interleukin 3)
- STAT1 (signal transducer and activator of transcription 1)
- CSF2 (colony stimulating factor 2)
- CCND1 (cyclin D1)
- NDUFA5 (NADH:ubiquinone oxidoreductase subunit A5)

Set: interleukin-5 receptor complex
A protein complex that binds interleukin-3; comprises an alpha and a beta subunit. The alpha chain is specific to the interleukin-5 receptor, whereas the beta chain is shared with the receptors for granulocyte-macrophage colony-stimulating factor and interleukin-3. (Gene Ontology, GO_0005895)
